# cerous chloride

Organism: Homo sapiens
Source: Harmonizome dataset CTD Gene-Chemical Interactions
Set type: chemical
Association: gene-chemical associations by manual literature curation
Measurement: association by literature curation

Genes (14):
- SOD2 (superoxide dismutase 2)
- SOD1 (superoxide dismutase 1)
- IL6 (interleukin 6)
- MAP4K4 (mitogen-activated protein kinase kinase kinase kinase 4)
- NFKBIB (NFKB inhibitor beta)
- TNF (tumor necrosis factor)
- IL2 (interleukin 2)
- TLR4 (toll like receptor 4)
- NFKB2 (nuclear factor kappa B subunit 2)
- IKBKB (inhibitor of nuclear factor kappa B kinase subunit beta)
- NFKB1 (nuclear factor kappa B subunit 1)
- CHUK (component of inhibitor of nuclear factor kappa B kinase complex)
- RELA (RELA proto-oncogene, NF-kB subunit)
- TLR2 (toll like receptor 2)

Link: http://ctdbase.org/detail.go?type=chem&acc=C026690
